Organism: Drosophila melanogaster
Source: Gene Ontology annotations
Aspect: molecular function
Evidence codes: IBA biological aspect of ancestor; IDA direct assay; IEA electronic annotation; ISS sequence or structural similarity

Genes annotated directly (5):
- CG1265 (uncharacterized protein): enables, ISS
- CG13784 (uncharacterized protein): enables, ISS
- Ctns (Cystinosin): enables, IEA
- kar (karmoisin): enables, ISS
- NAAT1: enables, IDA PMID:18718864; IBA

Genes annotated directly: enables, IBA (25):
acs bdg CG13384 CG13743 CG15279 CG1607 CG16700 CG1698 CG30394 CG32079 CG32081 CG43066 CG43693 CG4476 CG4991 CG7888 CG8785 CG8850 gb JhI-21 List mnd path polyph sbm

Further genes annotated to more specific terms (20):
- aralar1 (aralar1)
- CG1628 (uncharacterized protein)
- CG4995 (uncharacterized protein)
- CG5535 (uncharacterized protein)
- CG5646 (uncharacterized protein)
- CG7255 (uncharacterized protein)
- dmGlut (Dietary and metabolic glutamate transporter)
- Eaat1
- Eaat2
- GC1 (Glutamate Carrier 1)
- GC2 (Glutamate Carrier 2)
- MFS9 (Major Facilitator Superfamily Transporter 9)
- Ntl (Neurotransmitter transporter-like)
- Sfxn1-3 (Sideroflexin 1/3)
- Sfxn2 (Sideroflexin 2)
- slif (slimfast)
- tadr (torn and diminished rhabdomeres)
- Ucp4A (Uncoupling protein 4A)
- VGlut (Vesicular glutamate transporter)
- w (white)

GO term: L-amino acid transmembrane transporter activity
Enables the transfer of an L-amino acid from one side of a membrane to the other. L-amino acids are the L-enantiomers of amino acids.
Identifier: GO:0015179
Parent terms: is a amino acid transmembrane transporter activity; is a carboxylic acid transmembrane transporter activity
Child terms with annotated genes: L-ornithine transmembrane transporter activity (4); L-histidine transmembrane transporter activity (1); L-glutamate transmembrane transporter activity (7); L-aspartate transmembrane transporter activity (6); L-cystine transmembrane transporter activity (1); L-lysine transmembrane transporter activity (5); L-proline transmembrane transporter activity (1); L-serine transmembrane transporter activity (2); L-tryptophan transmembrane transporter activity (1); L-arginine transmembrane transporter activity (5)
